Organism: Homo sapiens
Source: ChEA3 tissue library, colon
Content: genes co-expressed with the factor in samples of this tissue

Co-expressed genes (300):
OGFOD1, METAP1, PEX14, EXOSC3, CTC-487M23.8, GTF2E1, SDAD1, ADRM1, DDX20, MRFAP1L1, CWC22, INTS4, TTLL4, SBDSP1, OTUB1, EIF2B1, PSMD4, ECD, MPV17, GTF3C5, PDCL3, SNAPC2, ANAPC10, PLRG1, ORC3,
POLR2I, C10orf95, RP11-474G23.1, SNRNP40, TBC1D31, SAAL1, PMF1-BGLAP, SLC29A3, SPRTN, ARL6IP6, RNF25, C1orf52, EMC4, PIN1, DTNBP1, TMEM69, RAB7A, COPS5, HAUS7, PSMD10, CDPF1, TRIP4, MRPL43, MIX23, SARNP,
ABHD13, DR1, ZNF687, UBQLN4, ZNF691, CAMTA1, MRPL36, PTRH2, RANBP3, RP11-196G11.1, GATB, PPP1R7, BLOC1S2, ZNF576, BOLA3, ZNF232, COA4, ATF1, TMEM187, AIFM2, UBE2E2, GARIN5A, EEF1E1, GSS, DMAC1,
PBDC1, POLE2, TCHP, FXYD5, MSL2, SUPT3H, EWSR1, NAA16, DNAJC17, MRPL44, TSLIG1, DDX49, C19orf53, RAD51B, CDADC1, WASH3P, SPA17, DHX16, TMEM143, DCAKD, RIT1, RP11-77K12.1, TIMM8A, RP11-244H3.4, C12orf43,
KXD1, RP11-561C5.4, RBX1, CAAP1, HIKESHI, FSAF1, CISD1, OSGIN1, BLOC1S4, CCNT2, ATP6AP1, OSGEPL1, DYNLRB1, AUP1, MRPL40, TOP3A, LLPH, TATDN1, JSRP1, AK8, NOL7, ABCC11, SOCS4, ZNF226, SRPRB,
METTL5, NABP2, ATP5PF, COPS7B, XRCC1, MFSD8, NDUFB6, METTL14, ENY2, PRPF19, CCDC159, ZNHIT6, SNX8, ZNF346, SNU13, POMK, UBE2L3, RPF1, STOML2, MAT2B, FARS2, MTRR, PRSS3, MAGOH, SIRT7,
GOLGA7, IQSEC2, CENPM, CHAC2, ZFP64, CPSF4, C1orf74, UQCC5, PEX16, CMTM7, TPM3, ATAT1, GALT, TENT2, RPP25L, ZNG1F, GPN3, RETREG3, NELFE, DFFB, NDUFC2-KCTD14, UBALD1, SH3BGRL3, BORCS8-MEF2B, ZBTB45,
POLR2K, NOL11, FLAD1, BFAR, AL358852.1, PIGF, LSM6, NDUFA12, COMMD7, E2F6, RPL23AP82, UBE2C, TMEM70, CKS1B, NELFCD, RBIS, GAR1, RP11-1134I14.2, NDUFA7, SUPT7L, EXOSC5, MIF4GD, TBPL1, DNAJC19, ZNRD2,
PSTK, DPY19L2P3, DDX12P, BABAM1, PIP4K2C, SLC25A15, PAM16, HDAC2, TBCA, SRP14, C2orf76, PSMD2, TMEM258, GDF9, LRRC24, PIK3R2, BBS1, STX5, CHMP6, RP4-613B23.5, ATP5MJ, SOX30, NRF1, ATP23, C14orf119,
ISCA1, STK16, TIGAR, MRPL11, RP11-371E8.4, OXNAD1, RPTOR, MAPKAPK3, ASCC1, NDUFB10, ADGRF3, RNF5, ZFR, F8A3, DYNLT2, ZNF786, BTD, REEP4, MTHFD1, ZNF574, LMAN2L, RWDD2B, MARCHF3, LONRF3, PFDN2,
EIF4G2, NPHP3-ACAD11, RAD23A, PIBF1, RP5-874C20.8, NDC1, RP11-849H4.2, C11orf98, PCTP, TIGD2, RABGGTA, DAD1, COX6C, TECR, PEDS1, NAA38, C1orf210, SLC25A53, POLR2D, C1orf174, ACP1, TTC17, ELOC, ZNF767P, ZNF507,
TMEM230, TMBIM1, COMMD10, RP11-80H5.5, ATP6V1E1, LSM3, AC241585.1, NDUFS5, NTHL1, ELP4, RP11-977G19.10, TTC33, UFM1, GTPBP8, SLC35E2A, FKBP2, RP11-475E11.9, ATP5IF1, MCTS1, AC104532.2, CLPTM1, ZNF771, METTL15, PIK3R4, RPA3

Transcription factor: TBP (TATA-box binding protein)
